SBC5 LUNG
Homo sapiens, Enrichr library Cancer Cell Line Encyclopedia

Set type: genes highly expressed in a cancer cell line relative to other lines
Resource: https://portals.broadinstitute.org/ccle/home

Genes (224):
ACAD10, ADAMTSL1, AFG1L, AKAP6, ANK2, ARMC12, ASCC1, ASTN2, BTG4, C5orf58, CCDC121, CCDC169, CDIN1, CEP104, CHD5, CHRNA9, CIB2, CLDN10, CNPY1, CNTN1, COLEC11, CROCCP2, CSMD1, CTCFL, CTSK,
CYP2C8, CYS1, DCLK1, DDX43, DKKL1, DLG2, DLX2, DLX5, DLX6, DNAH10, DNASE1L2, DNM3, DNM3OS, DRC12, DSC1, DUSP13B, EGR4, EIF4E3, ELFN1, ENO3, ERBB4, EVC2, FAAP20, FAM171B, FAM9C,
FBLL1, FBXO2, FES, FHAD1, FLJ32955, FLJ41757, FTCD, GABRD, GAGE1, GBX2, GLRB, GRIA2, GSX2, HBQ1, HDAC9, HECW1, HES7, HEXIM2, HGC6.3, HGF, HOATZ, HOXA2, HOXB4, HOXB5, HOXD1,
HOXD4, HSD17B1, HTR2A, ICA1L, ICAM5, ICMT-DT, ITSN1, JPH3, KANK3, KAT6B, KCNJ4, KIF25-AS1, KLHL17, KREMEN2, LCA5, LGSN, LINC00326, LINC01122, LINC01816, LOC100287366, LOC100288198, LOC100505601, LOC100505784, LOC100505942, LOC100506108,
LOC100506130, LOC100506286, LOC100506914, LOC100507054, LOC100507077, LOC100507186, LOC100507194, LOC100507360, LOC100507563, LOC100507564, LOC100652838, LOC219347, LOC339593, LOC440173, LOC728723, LOC730098, LOC90499, LRRC28, LTK, LYRM2, LYRM9, MAGEA10, MAGEA4, MAGI3, MEIOB,
MGC45800, MINDY1, MIR1915HG, MIR99AHG, MMADHC, MMP11, MMRN1, MORN4, MRNIP, NCAM2, NKAIN2, NOS3, NPFFR2, NR5A2, NRCAM, NRG4, ODAD4, OOEP, OTOGL, P2RY12, PACRG, PALM3, PANX3, PDE5A, PDE6B,
PEX14, PLPP7, PNLIPRP2, POPDC1-AS1, PRDM10-DT, PRDM16, PRELID3B, PRRT1, PRRT2, PRSS12, PTHLH, PTPN5, PWAR5, RAD54B, RARB, RBM20, RDH10, REEP2, RERE, RFPL1S, RGS5, RND2, RORB, RSPH3, RTBDN,
SAGE1, SAMD11, SAXO5, SELE, SEMA3G, SERHL2, SFT2D3, SGCG, SIX3, SKAP1, SKIDA1, SLC17A7, SLC45A1, SLC60A1, SMAD9, SMIM2-AS1, SNCB, SNX3, SOX2, SPATA2L, SPESP1, SRD5A3, STAU2, SUGCT, SYCE1,
SYCE3, SYN3, SYT5, TAFA2, TCEAL7, TEKT2, TEX15, THAP3, TLR8-AS1, TMC1, TMEM266, TMEM88, TUBD1, UTF1, WDR88, WNT2, XK, ZC3H12B, ZDHHC15, ZNF18, ZNF280A, ZNF354C, ZNF503-AS1, ZNF831
